# Klhl32

Organism: Mus musculus
Source: miEAA, miRTarBase mature

microRNAs (3):
- mmu-miR-425-5p
- mmu-miR-15a-5p
- mmu-miR-324-3p
